GO term: propanoate transmembrane transport
Species: Danio rerio
Database: Gene Ontology annotations
Description: The directed movement of propionate into, out of or within a cell, or between cells, by means of some agent such as a transporter or pore.
Identifier: GO:0015730
Synonyms: propionate transport
Parent terms: is a short-chain fatty acid transmembrane transport
Aspect: biological process
Evidence codes: IBA biological aspect of ancestor; ISS sequence or structural similarity

Genes annotated directly (1):
- slc5a8l (solute carrier family 5 member 8, like): involved in, ISS; IBA
